Organism: Schizosaccharomyces pombe
Source: PomBase single-locus phenotype annotations

Genes whose perturbation gives this phenotype (2):
- erf4 (palmitoyltransferase complex subunit Erf4): erf4delta (deletion, Western blot assay) PMID:23843742
- erf2 (palmitoyltransferase Erf2): erf2-DHHA (amino_acid_mutation, Not assayed or wild type, Western blot assay) PMID:23843742; erf2delta (deletion, Western blot assay) PMID:23843742

Phenotype: abolished protein palmitoylation during vegetative growth
A cellular process phenotype observed in the vegetative growth phase of the life cycle in which the palmitoylation of one or more specific proteins, or of specific protein sites, does not occur.
Identifier: FYPO:0002507
Synonyms: protein palmitoylation abolished during vegetative growth; protein palmitoylation absent during vegetative growth
Parent terms: is a abolished protein modification during vegetative growth; is a abolished protein palmitoylation; is a abnormal protein palmitoylation during vegetative growth
